Organism: Homo sapiens
Source: Harmonizome dataset CCLE Cell Line Gene CNV Profiles
Set type: cell line
Association: gene-cell line associations by copy number variation of gene across cell lines
Measurement: copy number variation by microarray

High copy number (936):
ZSWIM2, ANKRD13C-DT, WLS, LRRC40, SLC35D1, ZC3H15, MIR1262, FAM171B, IL23R, PIN1P1, SERBP1, C1orf141, DNAI4, SRSF11, ANKRD13C, MIER1, DEPDC1, RPE65, DIRAS3, LRRC7, ITGAV, IL12RB2, GADD45A, GNG12, GNG12-AS1,
FSIP2, INSL5, DYNLT5, MIR3117, ZRANB2-AS1, ZRANB2, MIR186, LOC649352, USP9Y, DDX3Y, GYG2P1, TTTY15, ERBIN, CTH, NLGN4Y, NLGN4Y-AS1, TMSB4Y, UTY, FOXD2, FOXE3, FOXD2-AS1, CMPK1, TSPY1, TSPY8, FAM197Y5,
FAM197Y2, TAL1, TSPY3, TSPY4, PDZK1IP1, LINC00853, STIL, GYPA, ZRANB2-DT, TGIF2LY, TTTY16, PRKY, AMELY, CEACAM18, TXNDC12, BTF3L4, KTI12, RAB3B, TTTY12, RBMY1A3P, TTTY11, TTTY18, TTTY19, NEGR1, NRDC,
CLPSL1, XG, GTPBP6, LINC00685, PLCXD1, RBMY3AP, TTTY20, SGIP1, SIGLEC12, SIGLEC6, ZNF175, PTGER3, LYZL2, ZNF438, JCAD, MAP3K8, MTPAP, SRY, XGY2, ZFY, RPS4Y1, LINC00278, PPP2R3B, ZBED1, CD99,
CSF2RA, ASMTL-AS1, AKAP17A, IL3RA, MIR3690, ASMTL, CD99P1, CRLF2, SLC25A6, ASMT, P2RY8, DHRSX, SHOX, LINC00102, KIR3DL3, KIR2DL3, PDE4B, MIR938, TBL1Y, PCDH11Y, ZNF28, ZNF468, HEXB, BHLHE40-AS1, BHLHE40,
FAM66A, DEFA5, OLFM1, NLRP8, CEACAM6, CRTC3, PLPP7, AP3B1, PRRC2B, SNORD62B, POMT1, SNORD62A, DNAJB4, GIPC2, ASB17, ENTPD4, TSPY2, R3HCC1, TNFRSF10A-DT, NEGR1-IT1, SVIL, PIGK, AIF1L, FAM78A, C8orf58,
EGR3, BIN3-IT1, PDLIM2, SORBS3, RAB40A, BIN3, CCAR2, IFI44, FIBCD1, LAMC3, QRFP, IFI44L, PTGFR, TNFRSF10A, TNFRSF10B, MIGA1, FUBP1, NEXN, MSH4, SNORD45A, SNORD45C, ACADM, RABGGTB, SNORD45B, RHOBTB2,
PEBP4, SFTPC, REEP4, LGI3, RNU5E-1, RNU5D-1, BMP1, LOC100507156, LOXL2, CHMP7, FPGT, ERICH3, LHX8, ADRA1A, SLC44A5, GSDMC, ADGRL2, BNIP3L, PNMA2, PPP2R2A, DPYSL2, KCTD9, TNFRSF10D, DOCK5, LOC286059,
TNFRSF10C, LOC254896, USP33, CDCA2, FZD3, ESCO2, PBK, MIR4288, FBXO16, GNRH1, ZZZ3, PHYHIP, MIR320A, POLR3D, PIWIL2, EBF2, HR, NUDT18, LHX3, ADGRL4, DOK2, SLC39A14, GFRA2, LOC286114, INTS9,
EXTL3, ST6GALNAC3, GSDMD, NKX3-1, ST6GALNAC5, ZC3H3, KDM5D, MAFA, BCORP1, TXLNGY, TTTY14, LOC100287015, NUP214, RHPN1, RHPN1-AS1, TTTY22, HMBOX1, SH2D3A, TRIP10, GPR108, MTUS2, MIR4287, XPO7, ABL1, NKX2-6,
SCARA5, PNOC, NUGGC, ZNF395, NAPRT, MROH6, ELP3, CHRNA2, EEF1D, NEFL, NEFM, FHIP2B, SCARA3, STC1, GTF2F1, SLC25A41, ACER1, CLPP, KHSRP, ALKBH7, MIR3940, PSPN, TUBB4A, TNFSF9, CD70,
TNFSF14, C3, UOX, SAMD13, DNASE2B, CENPQ, TINCR, NPM2, SAFB2, FGF17, PURG, TEX15, DUSP4, SAFB, DEFA4, DEFA6, MIR3148, SARAF, LOC100128176, ANGPT2, UST, INTS10, LPL, CCDC25, DCTN6,
ATP6V1B2, GPIHBP1, TRIM35, STMN4, LZTS1, MIR3622A, MIR3622B, ZNHIT6, CCN1, SMIM18, LZTS1-AS1, GTF2E2, DMTN, MBOAT4, LEPROTL1, PTK2B, ADAMDEC1, ADAM7, UBXN8, PPP2CB, GSR, SLC25A23, CCDC57, AK5, GNG5,
RPF1, CTBS, LINC01555, PRKACB, LY6E, LY6S-AS1, SSX2IP, ZNF696, ZFP41, GLI4, NRTN, MCPH1, TOP1MT, MICOS13, NAT2, RPL36, HSD11B1L, TAB2, NAT1, MCOLN2, LPAR3, KIF13B, NDUFA11, LOC100128568, VMAC,
CAPS, RANBP3, LINC02209, TTLL7, CLCA2, ODF2L, XKR5, SNORD61, RBMX, MIR4659B, MIR4659A, LOC100128993, DEFB1, LINC01140, LMO4, GS1-24F4.2, CLU, COL24A1, LOC340357, HS2ST1, CSNK1D, MIR3926-1, MIR3926-2, LONRF1, CRB3,
SLC16A3, PRR22, DUS3L, WRN, RFX2, JRK, THEM6, LYPD2, SLURP1, ACSBG2, ADGRB1, PPP3CC, ARC, LONP1, GML, CYP11B1, PSCA, LY6K, LOC100288181, CYP11B2, LY6E-DT, RBPMS-AS1, FUT3, FUT5, FUT6,
MCOLN3, ZNRF4, MIR4423, DNAI3, LOC646626, BCL10, C1orf52, SYDE2, PTP4A3, LOC729732, DLC1, MROH5, CLCA4, CLCA1, SLC18A1, MGC27382, VAV1, FAM135B, PTPRS, AGPAT5, LINC01364, C8orf48, SH3GLB1, TYW3, BRDT,
C1orf146, BTBD8, EPHX4, RPAP2, GLMN, SELENOF, GPR20, LINC01300, MLLT1, FPGT-TNNI3K, TNNI3K, LY6H, TEAD4, ASAH1, SH2D4A, GBP3, LOC100128573, PEX11G, SAXO5, CHRAC1, SNORD21, CD209, CLEC4G, CLEC4M, DENND3,
CLCA3P, CLEC4GP1, LINC00051, MIR4472-1, TSNARE1, TUSC3, CSGALNACT1, RBPMS, POM121L1P, GGTLC2, CATSPERD, PRAME, MIR124-1HG, MIR124-1, SLC45A4, LOC100131564, NUDT4B, DR1, LRRC8C-DT, LRRC8C, GEMIN8P4, LRRC8D, GFI1, EVI5, DENND1C,
AGO2, LYPLA2P2, FLJ22184, EVI5L, KCNK9, MIR597, ZNF358, MCOLN1, FCER2, LINC00589, PET100, PCP2, TRAPPC9, XAB2, CAMSAP3, MIR598, QSOX2, SNORA66, RPL5, CTXN1, LRRC8E, TIMM44, SNAPC2, TGFBR3L, SLC35G5,
MAP2K7, PCM1, GATA4, PTF1A, MSRB2, BLK, CRYZ, MIR1322, APBB1IP, FAM238B, PDSS1, FAM238A, GAD2, TMED5, CCDC18, LOC100130992, EBLN1, MIR4660, LOC648691, LOC157273, RAB18, LRRC8B, GTF2B, RBMXL1, KYAT3,
ERI1, PKN2, MTMR9, LOC100129046, FNBP1L, ZNF326, GBP1, ZNF280A, ZNF280B, DEFB134, PNPLA6, NEIL2, CTSB, CLDN23, PPP1R3B, PRAG1, ARHGEF18, DIPK1A, RETN, STXBP2, TRAPPC5, MCEMP1, MPV17L2, RAB3A, IFI30,
PIK3R2, PDE4C, DEFB135, DNAJC1, FDFT1, MIR383, SPAG6, LOC100499489, MYO3A, TDH, YME1L1, MASTL, LRRC37A6P, ACBD5, MAST3, DEFB136, TNKS, MSR1, CCL25, ELAVL1, GBP7, GBP2, MIR4747, KIR2DL1, PTCHD3,
FGL1, ARMC3, PINX1, MAL2, ENPP2, IL12RB1, CERS4, PRSS55, COMMD3, GBP5, GBP1P1, GBP6, PSD3, MIR603, LINC00208, LOC729966, MIR3188, JUND, IQCN, BCAR3, MFHAS1, EFR3A, ABI1, GPR158-AS1, MIR604,
ZFAT-AS1, SLC7A2, COL22A1, CCN3, C8orf74, PTCHD3P1, BARHL2, FAM167A-AS1, FAM167A, FBXW4P1, OC90, HHLA1, TNFRSF11B, KDM4B, FBN3, GBP4, TMEM59L, LYZL1, OTUD1, ANKRD26, HSP90B3P, CDC7, HFM1, KLHL26, FLJ25758,
EPHX2, REX1BD, ZNF644, CRLF1, ADGRE4P, RP1L1, DSCC1, BMI1, COMMD3-BMI1, ARHGAP21, IGLL5, TAF2, LSM4, NRG1-IT3, PRTFDC1, DUSP26, FGF20, THNSL1, ENKUR, SOX7, MED30, RNF122, HPYR1, VPS37A, MTMR7,
SAMD12-AS1, SLC5A5, KCNN1, ARRDC2, ADGRE1, MICU3, MTUS1, SNORA68, RPL18A, C10orf67, MIR650, UBA52, PCAT18, FKBP8, CCDC124, PDGFRL, NWD1, MIR3189, TMEM38A, MIR30B, MIR30D, MKX, LOC286094, LRRC25, ISYNA1,
SSBP4, COMP, CRTC1, CCN4, NDRG1, ZNF714, CNOT7, USP48, RPL23AP7, ZDHHC2, ZFAT, MAP1S, FCHO1, ADAMTS10, HAUS8, ZNF626, KCNQ3, INSR, GYPB, RAB36, BCR, MBD3L5, MBD3L2, MBD3L4, MBD3L3,
ZNF557, ST3GAL1, KCTD1, KXD1, GDF15, HAS2, HAS2-AS1, SMIM7, MSRA, ODAD2, ZNF85, ZNF430, FAM86B3P, ZNF728, CHERP, CALR3, C19orf44, UNC13A, PGLS, NIBAN3, COLGALT1, KIR2DS4, MARCHF2, POFUT3, GTPBP3,
ANO8, SLC27A1, MPP7, MAK16, TTI2, ADAM28, HNRNPM, ACTL9, COLEC10, RAB11B-AS1, MIR4999, ANGPTL4, DNAAF11, JAK3, INSL3, B3GNT3, RPS28, KANK3, MYO1F, F2RL3, SIN3B, TGFBR3, MYO9B, ASAP1-IT1, ELL,
BAMBI, LINC00837, ZNF431, PGPEP1, KHDRBS3, WAC-AS1, TMEM221, BST2, MVB12A, NXNL1, PLVAP, PIP4K2A, TMEM71, SLA, PHF20L1, MRPL34, DDA1, ANKLE1, ABHD8, SAMD12, EXT1, RAB11B, WAC, LDLRAD2, PRAM1,
ZNF414, OR2Z1, LRRIQ3, KLF2, OR4F5, MTBP, FAM32A, ZNF429, LINC00664, ASAP1-IT2, MIR5194, ZNF738, ZNF708, ZNF493, TRMT9B, CIB3, KIR3DL2, HBS1L, TG, ZNF559-ZNF177, ZNF177, OR7E24, ZNF559, ZNF699, OR7D4,
ZNF266, MBD3L1, ZNF558, NR2F6, OCEL1, USE1, USHBP1, BABAM1, HSPG2, ZNF98, OR7D2, ASAP1, ZNF317, NDUFA7, GDF1, CERS1, ZNF729, UPF1, AP1M1, MUC16, HSH2D, GOLGA2P9, ZNF99, YIPF2, TIMM29,
TMED1, MIR4748, MIR199A1, ZNF121, ZNF561, ZNF561-AS1, ZNF562, ZNF724, C19orf38, DDX49, HOMER3, EPS15L1, MRPL13, SNTB1, BAGE, CARM1, ATP13A1, GMIP, LPAR2, COPE, OR7G3, OR7G1, OR7G2, OR1M1, LINC00661,
RAB8A, ZNF492, ILF3-DT, SLC35E1, DEPTOR, ZNF560, CYP4F11, ZNF91, SUGP2, ZNF676, FBXL12, ZNF846, ZNF812P, UBL5, ZNF426, PIN1, SLC25A42, ZNF100, ZNF43, LOC641367, NDUFA13, CILP2, YJEFN3, TSSK6, OR10H4,
ZNF101, PBX4, RSPH14, GNAZ, ADCY8, TPM4, ZNF737, LOC113230, PRKACA, SAMD1, RLN3, MIR638, CYRIB, QTRT1, SLC44A2, ARMC6, ILF3, LINC00905, COL14A1, ZNF208, ATG4D, MIR1238, PLPPR2, CCDC159, TMEM205,
RAB3D, SWSAP1, DNM2, OR10H5, OR10H1, ZNF726, LYNX1, ZNF682, LY6D, ZNF90, ZNF675, ZNF681, ASF1B, PALM3, IL27RA, LINC00663, CDKN2D, NDUFB7, UCA1, ACP5, ZNF653, AP1M2, SMARCA4, ZNF627, SACK1A-AS1,
ELAVL3, CNN1, ECSIT, ODAD3, PRKCSH, ELOF1, RGL3, MIR639, DNAJB1, TECR, KRI1

Low copy number (555):
PPP4R2 SCIN ORM1 G3BP1 ADAMTS19 EBLN2 MTF2 PDCD1LG2 MIR15A EGFR BRI3BP CARD6 BBS9 DLEU1 DLEU2 MRLN LINC01553 TECPR2 DLG5-AS1 RPS24 POLR3A PSMA1 TMEM26 EGR2 ADO
COMTD1 VDAC2 SAMD8 RTKN2 UGT2B28 CDK1 ZNF890P CH25H NAA15 ARSB NRBF2 SUPV3L1 SRGN VPS26A HNRNPH3 PBLD SNORD98 CCAR1 DDX21 KIFBP TACR2 DDX50 CDH4 SOX5 LINC00856
HERC4 SIRT1 DNAJC12 ATOH7 NEUROG3 FAM241B CABCOCO1 DNAJC9 MRPS16 PLA2G12B OIT3 P4HA1 ECD NUDT13 FAM149B1 DNAJC9-AS1 MYOZ1 DUSP13B ZSWIM8-AS1 NDST2 SPATA31C1 ZNF503-AS1 SHANK2 FAM133CP CISD1
DNA2 HK1 SLC25A16 TET1 ZNF503-AS2 ZNF503 PPIF AKAP13 MIR4676 CFAP70 SYNPO2L MSS51 USP54 AGAP5 PLAU C10orf55 DUSP29 POFUT4 ZSWIM8 CHCHD1 CAMK2G TYSND1 SAR1A NDUFB8 HIF1AN
WNT8B SEC31B NPFFR1 MIR3924 SLF2 LZTS2 SEMA4G KAZALD1 MRPL43 PDZD7 SFXN3 MIR608 TWNK HS6ST3 RHOBTB1 HPS6 KCNIP2-AS1 KCNIP2 MIR3158-2 MIR3158-1 FGF8 NPM3 OGA POLL FBXW4
DPCD TFAM LBX1-AS1 LBX1 PLAC9 TLX1NB TLX1 TMEM254 DLG5 MIR4482 GSTO1 MIR609 MIR936 COL17A1 SFR1 SLK CFAP58 PPA1 ZWINT MYPN SNORA12 CHUK BLOC1S2 CWF19L1 OLMALINC
SCD REEP3 DNAJB12 DDIT4 MCU MACROH2A2 MYO18B SEC24C BMS1P4 GLUD1P3 LOC441666 CFAP43 AIFM2 ERLIN1 CUTC NKX2-3 SLC25A28 PCBD1 SGPL1 MBL1P UNC5B-AS1 SLC29A3 PRF1 NODAL EIF4EBP2
PHYHIPL RUFY2 ENTPD7 COX15 UBE2D1 BTRC IPMK DYDC1 DYDC2 STN1 SORCS3 MICU1 PKD2L1 NPSR1-AS1 ANXA7 SFTPA2 CNNM1 GOT1 R3HCC1L MIR1287 HPS1 MIR4685 ANAPC16 INA PCGF6
PPP3CB AP3M1 CPN1 VSIR ADRA2A RPL13AP6 MIR4680 BBIP1 PDCD4-AS1 JMJD1C-AS1 ADD3-AS1 LOC642361 DNMBP-AS1 SMNDC1 SLC16A9 ADD3 NT5C2 PALD1 GPAM NOLC1 PPRC1 LDB1 ELOVL3 PITX3 ZNF33B
ZDHHC6 MIR146B LINC00839 ZMIZ1-AS1 MTRNR2L5 CALHM3 NEURL1 PRXL2A TAF5 MIR1307 ATP5MK SH3PXD2A-AS1 BMS1 MIR5100 DKK1 MBL2 PYROXD2 RPEL1 CHST3 VCL PSAP MIR1296 TSPAN14 XPNPEP1 PDCD4
SMC3 ABCC2 DUSP5 TYW1B AS3MT CYP17A1 ACTR1A TBATA TSPAN15 PAX2 SFTPD SHOC2 CCDC6 FAM13C ARMH3 ZNF37BP FBXL15 PSD NFKB2 SLC68A1 C10orf95-AS1 C10orf95 CUEDC2 ANXA2P3 HKDC1
LCOR ACSM6 BLNK ENTPD1 CC2D2B IFIT5 A1CF PRKG1-AS1 ASAH2B GOLGA7B MARVELD1 CRTAC1 ANKRD2 C10orf62 UBTD1 ASCC1 SPOCK2 KAT6B LINC00865 FLJ37201 KIF20B PUS7 LINC00857 DNMBP BORCS7-ASMT
BORCS7 FRAT1 FRAT2 ZFAND4 STIM1 CNNM2 ZNF239 ZNF32-AS2 ZNF32-AS3 ZNF32-AS1 ZNF485 ZNF32 ZNF487 CSGALNACT2 SUFU OPALIN MIR346 BICC1 ACSL5 CCNJ ARID5B TCTN3 DNTT STOX1 MIR3157
UNC13C ZNF518A PARGP1 MIR107 SLC16A12 ANKRD30BP3 MIR3156-1 RSU1P2 ZNF22-AS1 DEPP1 ZNF22 ZCCHC24 OR13A1 LOC100130539 CXCL12 AVPI1 PI4K2A MORN4 PGAM1 EXOSC1 HOGA1 ZDHHC16 PANK1 FXYD4 MMS19
MIR4295 SLIT1-AS1 LINC00619 HNRNPA3P1 SFXN2 ARL3 NCOA4 GBF1 TECTB MSMB TMEM254-AS1 AGAP7P ARHGAP19 PARG SORBS1 LINC00858 GPR15LG GHITM LRIT1 LRIT2 CDHR1 TM9SF3 LINC00841 STRC C10orf53
OGDHL IFIT1 IFIT1B RASSF4 ZFYVE27 SFRP5 WAPL FAM245A MAT1A TMEM72 C10orf105 GRID1 TRIM8 SMIM31 IFIT3 SHROOM2 ALDH18A1 PDLIM1 GSTO2 CCSER2 PIPSL SLC35G1 UNC5B GRID1-AS1 IFIT2
RGR HNRNPF LUZP2 CYP2C8 CDYL2 MARK2P9 MARCHF5 WBP1L PGBD3 DRGX SLC18A3 MIR4294 C10orf71 RPL13AP5 LRRC18 TMEM273 FAM170B PLCE1-AS1 VSTM4 MAPK8 ZNF365 FRA10AC1 SH2D4B HHEX CYP26A1
RRP12 CYP26C1 TBC1D12 CEP55 LRRC20 NELL1 OPN4 PPP1R3C NUDT9P1 TNKS2 FGFBP3 BTAF1 CPEB3 GLUD1 FAM25A LIPH ALOX5 COL13A1 NOC3L ERCC6 FAM170B-AS1 PIK3AP1 PCGF5 ESRRG EXOC6
HELLS GUCY2GP LGI1 RPP30 LOXL4 ANKRD1 TCF7L2 SYT15 GPRIN2 HECTD2 SNCG MMRN2 ADIRF WDFY4 ADK MIR4679-2 MIR4679-1 CYP2C19 GDF10 VTI1A LINC00840 TMEM72-AS1 LINC00502 AGAP11 RBM20
CYP2C9 CYP2C18 GDF2 FFAR4 RBP4 MIR4678 PDE6C HECTD2-AS1 HTR7 BMPR1A SH3PXD2A SHLD2P3 STXBP6 FAS-AS1 FAS LOC100288974 ARHGAP19-SLIT1 MINPP1 BEND3P3 JMJD1C CSTF2T ANXA11 LRRTM3 LIPF LIPN
TLL2 ACTA2 ANKRD22 STAMBPL1 KIF11 LIPJ ARHGAP24 ZNF488 IDE NRXN1 MIR605 HNRNPA1P33 LIPM ZMIZ1 LDB3 RASGEF1A ANK3 CTSLP2 AGAP6 MYOF RNLS NPY4R NAALADL2 PRIM2 MYO9A
ARFGEF1 SORCS1 PAPSS2 CDC42BPA SGMS1 PIGZ MIR548Q LIPA ZBTB46 FRMPD2 PLCE1 SHLD2 RBP3 NCBP2AS2 CYP4F2 CALHM1 ITPRIP KLLN TIMM23 SLIT1 GRAP NCBP2 CDH23 PSD2 ATAD1
SDK1 LIPK KLRC2 FARP1 CFL1P1

Gene set: MEG01
